# CABIN1

Organism: Homo sapiens
Source: Harmonizome dataset Pathway Commons Protein-Protein Interactions
Set type: interacting protein
Association: protein-protein associations from low-throughput or high-throughput protein-protein interaction data
Measurement: association by data aggregation

calcineurin binding protein 1. Calcineurin plays an important role in the T-cell receptor-mediated signal transduction pathway. The protein encoded by this gene binds specifically to the activated form of calcineurin and inhibits calcineurin-mediated signal transduction. The encoded protein is found in the nucleus and contains a leucine zipper domain as well as several PEST motifs, sequences which confer targeted degradation to those proteins which contain them. Alternative splicing results in multiple transcript variants encoding two different isoforms. [provided by RefSeq, Jan 2011] (NCBI Entrez Gene Database, 23523)

Genes (105):
AMPH AP1B1 APEX1 ARID1A ARID2 BRCA1 BRD7 BTAF1 CALM1 CAMK4 CHRAC1 CKAP5 CLOCK CTBP1 CTCF DDX39B DNM1 DNTTIP1 EHMT1 EHMT2 EP400 ESRRA GTF2I H3-3A HDAC1
HDAC2 HECW2 HIRA HMGB1 HMGB2 HMGB3 HPF1 INO80E LMNB1 MBD2 MDC1 MDM2 MEF2B MEF2D MIDEAS MTA3 MTCL3 NAV3 NFATC2 NFIA NFIC NGEF NR2F1 NR2F2 NR2F6
PARP2 PCNA PKNOX1 POLE2 POLR2A PPP3CA PPP3CB PPP3CC PPP6R3 PRDM16 PRKCA PRKCB PRKCD PRKCE PRKCG PRKCH PRKCQ RAD50 RAN RB1 S100A8 SAP130 SH3GL2 SIN3A SIN3B
SMARCB1 SMARCC2 SMARCE1 SP1 SP3 SUV39H1 TERF2 TERF2IP TFAP4 TFCP2 TFCP2L1 THYN1 TOPBP1 TP53 TTF2 UBC UBN1 UBP1 UHRF2 USF2 VRK1 WIZ YEATS2 YWHAQ ZBTB7A
ZBTB7B ZHX3 ZNF335 ZNF462 ZZZ3

Link: http://www.ncbi.nlm.nih.gov/gene/23523
